Organism: Homo sapiens
Source: Harmonizome dataset GO Biological Process Annotations
Set type: biological process
Association: gene-biological process associations from curated gene annotations
Measurement: association by literature curation

Genes (16):
ACE, KISS1R, PLA2G4F, DRD3, PLA2G1B, BDKRB2, PNPLA8, NMUR2, SLCO2A1, ABCC2, ANXA1, NMB, DRD4, PLA2G4A, DRD2, PLA2G5

Gene set: icosanoid transport
The directed movement of icosanoids into, out of or within a cell, or between cells, by means of some agent such as a transporter or pore. Icosanoids are unsaturated C20 fatty acids and skeletally related compounds. (Gene Ontology, GO_0071715)
Link: http://amigo.geneontology.org/amigo/term/GO:0071715
